GO term: positive regulation of translation in response to endoplasmic reticulum stress
Species: Xenopus tropicalis
Database: Gene Ontology annotations
Description: Any process that activates, or increases the frequency, rate or extent of translation as a result of endoplasmic reticulum stress.
Identifier: GO:0036493
Synonyms: positive regulation of translation in response to ER stress
Parent terms: is a positive regulation of translation in response to stress; is a regulation of translation in response to endoplasmic reticulum stress
Aspect: biological process
Evidence codes: IBA biological aspect of ancestor

Genes annotated directly (2):
- nck2 (NCK adaptor protein 2): involved in, IBA
- nck1 (NCK adaptor protein 1): involved in, IBA
